Organism: Rattus norvegicus
Source: Rat Genome Database disease ontology annotations
Evidence codes: ISO sequence orthology

Genes annotated directly (1):
- Rpe65 (retinoid isomerohydrolase RPE65): ISO from OMIM; ISO from ClinVar PMID:14962443

Disease: retinitis pigmentosa 87
A retinitis pigmentosa characterized by slowly progressive visual disturbance and extensive choroid/retinal atrophy that has material basis in heterozygous mutation in the RPE65 gene on chromosome 1p31.3.
Identifier: DOID:0112144
Synonyms: retinitis pigmentosa 87 with choroidal involvement; RP87
Parent terms: is a autosomal dominant disease; is a retinitis pigmentosa
